# superoxide dismutase copper chaperone activity

Organism: Canis lupus familiaris
Source: Gene Ontology annotations
Aspect: molecular function
Evidence codes: IBA biological aspect of ancestor; IEA electronic annotation

A copper chaperone activity that specifically delivers copper to the Cu-Zn superoxide dismutase, to activate superoxide dismutase activity.

Genes annotated directly (2):
- CCS (copper chaperone for superoxide dismutase): enables, IBA
- ATP7A (ATPase copper transporting alpha): enables, IEA

Identifier: GO:0016532
Synonyms: superoxide dismutase copper carrier activity
Parent terms: is a copper chaperone activity
